entities
Homo sapiens, Harmonizome dataset GeneRIF Biological Term Annotations

Set type: biological term
Association: gene-biological term associations from literature-supported statements describing functions of genes
Measurement: association by literature curation

Genes (42):
- ACTC1 (actin alpha cardiac muscle 1)
- AGO2 (argonaute RISC catalytic component 2)
- ANK3 (ankyrin 3)
- CA9 (carbonic anhydrase 9)
- CALCOCO2 (calcium binding and coiled-coil domain 2)
- CNN1 (calponin 1)
- CYP17A1 (cytochrome P450 family 17 subfamily A member 1)
- DICER1 (dicer 1, ribonuclease III)
- EGFR (epidermal growth factor receptor)
- EPCAM (epithelial cell adhesion molecule)
- ERBB2 (erb-b2 receptor tyrosine kinase 2)
- FBN1 (fibrillin 1)
- FGFR3 (fibroblast growth factor receptor 3)
- HLA-B (major histocompatibility complex, class I, B)
- IDH1 (isocitrate dehydrogenase (NADP(+)) 1)
- IDH2 (isocitrate dehydrogenase (NADP(+)) 2)
- IGFBP1 (insulin like growth factor binding protein 1)
- IGKV3-20 (immunoglobulin kappa variable 3-20)
- INHA (inhibin subunit alpha)
- IRF5 (interferon regulatory factor 5)
- JAK2 (Janus kinase 2)
- KCNA3 (potassium voltage-gated channel subfamily A member 3)
- KCNA5 (potassium voltage-gated channel subfamily A member 5)
- KLRG1 (killer cell lectin like receptor G1)
- KLRK1 (killer cell lectin like receptor K1)
- KPNA2 (karyopherin subunit alpha 2)
- LPA (lipoprotein(a))
- LRRK2 (leucine rich repeat kinase 2)
- MAML2 (mastermind like transcriptional coactivator 2)
- MIR31 (microRNA 31)
- MUC5B (mucin 5B, oligomeric mucus/gel-forming)
- NR3C2 (nuclear receptor subfamily 3 group C member 2)
- PAX8 (paired box 8)
- PDCD1 (programmed cell death 1)
- POU5F1 (POU class 5 homeobox 1)
- SCNN1A (sodium channel epithelial 1 subunit alpha)
- SOD1 (superoxide dismutase 1)
- TERT (telomerase reverse transcriptase)
- TP53 (tumor protein p53)
- VEGFA (vascular endothelial growth factor A)
- VHL (von Hippel-Lindau tumor suppressor)
- WT1 (WT1 transcription factor)
